Organism: Homo sapiens
Source: Harmonizome dataset DisGeNET Gene-Disease Associations
Set type: disease
Association: gene-disease associations curated from genetic association studies
Measurement: genetic association by data aggregation from genome-wide association and other genetic association studies

Genes (26):
- KAZALD1 (Kazal type serine peptidase inhibitor domain 1)
- TIMP1 (TIMP metallopeptidase inhibitor 1)
- EZH2 (enhancer of zeste 2 polycomb repressive complex 2 subunit)
- MIB1 (MIB E3 ubiquitin protein ligase 1)
- MGMT (O-6-methylguanine-DNA methyltransferase)
- HSPG2 (heparan sulfate proteoglycan 2)
- GFAP (glial fibrillary acidic protein)
- IGFBP2 (insulin like growth factor binding protein 2)
- NES (nestin)
- TP53 (tumor protein p53)
- HEY1 (hes related family bHLH transcription factor with YRPW motif 1)
- MKI67 (marker of proliferation Ki-67)
- DTX1 (deltex E3 ubiquitin ligase 1)
- GDNF (glial cell derived neurotrophic factor)
- RAB27B (RAB27B, member RAS oncogene family)
- IDH2 (isocitrate dehydrogenase (NADP(+)) 2)
- CACNA1F (calcium voltage-gated channel subunit alpha1 F)
- CD99 (CD99 molecule (Xg blood group))
- IDH1 (isocitrate dehydrogenase (NADP(+)) 1)
- PTEN (phosphatase and tensin homolog)
- HES1 (hes family bHLH transcription factor 1)
- ATRX (ATRX chromatin remodeler)
- MLH3 (mutL homolog 3)
- DCX (doublecortin)
- TERT (telomerase reverse transcriptase)
- CIC (capicua transcriptional repressor)

Gene list: Mixed Oligodendroglioma-Astrocytoma
Link: https://www.disgenet.org/browser/0/1/0/C0280793
